CASR (Homo sapiens): relations recorded in curated interaction databases

CASR interacts with CHD8 (BioGRID) [PMID 19151705]; FLNA (DIP/BioGRID/HPRD) [PMID 11390379, 11390380]; GABBR1 (BioGRID) [PMID 17591780]; GABBR2 (BioGRID) [PMID 17591780]; GRM1 (BioGRID) [PMID 11489900]; HACE1 (BioGRID) [PMID 30659265]; HIF1A (BioGRID) [PMID 19456861, 21316481]; NFKBIA (BioGRID) [PMID 19456861]; NOTCH1 (BioGRID) [PMID 17573339]; NOTCH2 (BioGRID) [PMID 17573339]; NOTCH3 (BioGRID) [PMID 17573339]; OS9 (BioGRID) [PMID 28419469]; PI4K2B (HPRD) [PMID 11907035]; PPP1R12A (BioGRID) [PMID 19245366]; PRKCA (BioGRID/HPRD) [PMID 9694886]; PRKCB (BioGRID/HPRD) [PMID 9694886]; PRKCG (BioGRID/HPRD) [PMID 9694886]; RNF19A (BioGRID/HPRD) [PMID 16513638]; STAMBP (BioGRID) [PMID 16854379]; TMED2 (IntAct) [PMID 20361938]; VCP (BioGRID) [PMID 16513638]; VHL (BioGRID) [PMID 21316481].